# subregion CM of AMMC zone C

Organism: Drosophila melanogaster
Source: Alliance of Genome Resources curated wild-type expression

Medial bifurcation of AMMC zone C. It is rich with the presynapses of Johnston organ neurons.

Genes expressed here (1):
- Ugt36D1 (UDP-glycosyltransferase family 36 member D1): (adult stage, in situ reporter)

Identifier: FBbt:00047904
Synonyms: antennal mechanosensory and motor center subarea CM; bundle C medial; Johnston organ neuron bundle CM; JON bundle CM; JON-CM bundle; primary auditory center subarea CM
Parent terms: is a synaptic neuropil subdomain; part of antennal mechanosensory and motor center zone C
